Organism: Caenorhabditis elegans
Source: WormEnrichr library Gene Interaction Hubs BioGRID 2018
Set type: interaction partners of the named gene

Genes (15):
1-Jun plp-1 tam-1 ins-22 mom-4 dsh-2 bar-1 tsn-1 B0545.4 sma-6 let-60 lit-1 zfp-1 goa-1 egl-8

Gene list: mom-5
